# Elevated expression in Choroid plexus epithelial cells (cell type) (part 1 of 2)

Organism: Homo sapiens
Source: Human Protein Atlas

Genes (1299):
- A1BG: (cell type enhanced, 3.4 nCPM)
- AARSD1: (group enriched, 19.9 nCPM)
- ABCA4: (group enriched, 828.7 nCPM)
- ABCB6: (group enriched, 9.2 nCPM)
- ABCC1: (cell type enhanced, 183.8 nCPM)
- ABCF2: (group enriched, 8.2 nCPM)
- ABHD16A: (group enriched, 9.2 nCPM)
- ABO: (cell type enhanced, 34.2 nCPM)
- ABRAXAS1: (cell type enhanced, 80.4 nCPM)
- ABTB3: (cell type enhanced, 211.5 nCPM)
- AC145212.1: (group enriched, 191.8 nCPM)
- ACACA (acetyl-CoA carboxylase alpha): (cell type enhanced, 420.0 nCPM)
- ACAD10: (cell type enhanced, 81.7 nCPM)
- ACAD11 (acyl-CoA dehydrogenase family member 11): (cell type enhanced, 190.0 nCPM)
- ACER1: (cell type enhanced, 8.1 nCPM)
- ACOT11: (cell type enhanced, 640.5 nCPM)
- ACOX2: (cell type enhanced, 34.9 nCPM)
- ACSS1: (cell type enhanced, 267.4 nCPM)
- ACTN4: (cell type enhanced, 148.0 nCPM)
- ACTR3C: (cell type enhanced, 155.1 nCPM)
- ADAMTS6: (cell type enhanced, 307.9 nCPM)
- ADAMTSL3: (cell type enhanced, 496.3 nCPM)
- ADAMTSL5: (cell type enhanced, 10.8 nCPM)
- ADARB1: (cell type enhanced, 172.7 nCPM)
- ADCK1: (cell type enhanced, 53.5 nCPM)
- ADCY9: (cell type enhanced, 791.3 nCPM)
- ADGB: (cell type enhanced, 300.3 nCPM)
- ADGRA3: (cell type enhanced, 535.2 nCPM)
- ADGRL1: (cell type enhanced, 25.9 nCPM)
- ADGRV1: (cell type enhanced, 1386.3 nCPM)
- ADHFE1: (cell type enhanced, 66.8 nCPM)
- ADIPOR2: (cell type enhanced, 101.4 nCPM)
- ADSL: (cell type enhanced, 25.0 nCPM)
- ADTRP: (cell type enhanced, 115.1 nCPM)
- AEBP2: (cell type enhanced, 455.4 nCPM)
- AGAP5: (cell type enhanced, 14.4 nCPM)
- AGAP6: (cell type enhanced, 19.7 nCPM)
- AGBL4: (cell type enhanced, 2556.9 nCPM)
- AGK: (cell type enhanced, 119.4 nCPM)
- AHCYL2: (cell type enhanced, 2725.8 nCPM)
- AIFM3: (cell type enhanced, 9.6 nCPM)
- AIM2: (cell type enhanced, 170.8 nCPM)
- AJAP1: (cell type enhanced, 71.1 nCPM)
- AJUBA: (cell type enhanced, 7.1 nCPM)
- AK7: (cell type enhanced, 57.1 nCPM)
- AK9: (cell type enhanced, 212.1 nCPM)
- AKNAD1: (cell type enhanced, 27.0 nCPM)
- AKR1C8: (group enriched, 55.0 nCPM)
- AKT3: (cell type enhanced, 417.9 nCPM)
- ALDOA: (cell type enhanced, 52.6 nCPM)
- ALG9: (cell type enhanced, 30.2 nCPM)
- ALKBH6: (cell type enhanced, 3.8 nCPM)
- ALS2: (cell type enhanced, 147.5 nCPM)
- ALX4: (cell type enhanced, 8.9 nCPM)
- AMMECR1: (group enriched, 1339.2 nCPM)
- AMT: (cell type enhanced, 10.7 nCPM)
- AMZ2: (cell type enhanced, 277.8 nCPM)
- ANGPTL2: (cell type enhanced, 40.8 nCPM)
- ANKDD1B: (cell type enhanced, 143.6 nCPM)
- ANKHD1: (group enriched, 201.3 nCPM)
- ANKK1: (cell type enhanced, 6.3 nCPM)
- ANKRD30BL (ankyrin repeat domain 30B like): (cell type enhanced, 526.0 nCPM)
- ANKRD6: (cell type enhanced, 175.9 nCPM)
- ANTXR1: (cell type enhanced, 778.7 nCPM)
- AP3S2: (cell type enhanced, 119.7 nCPM)
- APOLD1: (cell type enhanced, 137.7 nCPM)
- ARHGAP17: (cell type enhanced, 81.7 nCPM)
- ARHGAP8: (cell type enhanced, 64.4 nCPM)
- ARHGEF10: (group enriched, 138.0 nCPM)
- ARHGEF26: (group enriched, 306.7 nCPM)
- ARHGEF3: (cell type enhanced, 754.1 nCPM)
- ARHGEF33: (cell type enhanced, 26.6 nCPM)
- ARHGEF4: (cell type enhanced, 290.5 nCPM)
- ARL13B: (cell type enhanced, 317.4 nCPM)
- ARL17A: (cell type enhanced, 22.3 nCPM)
- ARL17B: (cell type enhanced, 365.4 nCPM)
- ARMC2: (cell type enhanced, 640.4 nCPM)
- ARMC3: (group enriched, 996.3 nCPM)
- ARMC9: (cell type enhanced, 376.4 nCPM)
- ARMH1: (cell type enhanced, 126.7 nCPM)
- ARNT2: (cell type enhanced, 221.7 nCPM)
- ARSG: (cell type enhanced, 174.5 nCPM)
- AS3MT: (cell type enhanced, 22.7 nCPM)
- ASAP3: (cell type enhanced, 60.6 nCPM)
- ASIC1: (cell type enhanced, 21.7 nCPM)
- ASNS: (cell type enhanced, 13.1 nCPM)
- ASPNAT (aspartate N-acetyltransferase): (cell type enhanced, 31.2 nCPM)
- ASXL3: (cell type enhanced, 136.3 nCPM)
- ATAT1: (cell type enhanced, 16.0 nCPM)
- ATE1: (cell type enhanced, 604.2 nCPM)
- ATF6B: (cell type enhanced, 17.7 nCPM)
- ATF7: (cell type enhanced, 178.7 nCPM)
- ATG16L1: (cell type enriched, 169.7 nCPM)
- ATP10D (ATPase phospholipid transporting 10D (putative)): (cell type enhanced, 211.4 nCPM)
- ATP13A4 (ATPase 13A4): (cell type enhanced, 356.3 nCPM)
- ATP13A5: (cell type enriched, 358.8 nCPM)
- ATP2B2: (cell type enriched, 1350.6 nCPM)
- ATP2B3: (cell type enriched, 197.4 nCPM)
- ATP8B2: (cell type enhanced, 56.0 nCPM)
- ATRNL1: (cell type enhanced, 536.8 nCPM)
- ATXN1: (cell type enhanced, 1684.8 nCPM)
- B3GALNT2: (cell type enhanced, 110.1 nCPM)
- B3GALT5: (cell type enhanced, 80.6 nCPM)
- B3GLCT: (cell type enhanced, 115.7 nCPM)
- BABAM1: (cell type enhanced, 10.5 nCPM)
- BATF3: (cell type enhanced, 18.0 nCPM)
- BBS1: (group enriched, 51.0 nCPM)
- BBS5: (cell type enhanced, 60.1 nCPM)
- BBS9: (cell type enhanced, 908.0 nCPM)
- BCAP29: (cell type enhanced, 35.5 nCPM)
- BCAR1: (cell type enhanced, 69.2 nCPM)
- BDH1: (cell type enhanced, 137.8 nCPM)
- BDKRB2: (cell type enhanced, 2.2 nCPM)
- BFAR: (cell type enhanced, 30.0 nCPM)
- BGLAP: (cell type enhanced, 2.2 nCPM)
- BIVM: (group enriched, 61.0 nCPM)
- BKGD: (cell type enhanced, 60.4 nCPM)
- BMERB1: (cell type enhanced, 73.3 nCPM)
- BMP6: (cell type enhanced, 96.0 nCPM)
- BMP7: (cell type enhanced, 164.3 nCPM)
- BOC: (cell type enhanced, 125.3 nCPM)
- BOLA2B: (cell type enhanced, 1.6 nCPM)
- BORCS5 (BLOC-1 related complex subunit 5): (cell type enhanced, 74.7 nCPM)
- BORCS7: (cell type enhanced, 21.1 nCPM)
- BRD10: (cell type enriched, 1520.3 nCPM)
- BTBD7 (BTB domain containing 7): (cell type enhanced, 141.7 nCPM)
- BUB1B (BUB1 mitotic checkpoint serine/threonine kinase B): (cell type enhanced, 40.1 nCPM)
- BX664615.2: (cell type enhanced, 3.0 nCPM)
- C10orf67: (cell type enhanced, 67.1 nCPM)
- C11orf16: (cell type enhanced, 42.8 nCPM)
- C11orf52: (cell type enhanced, 5.0 nCPM)
- C12orf56: (cell type enhanced, 170.2 nCPM)
- C13orf46: (cell type enhanced, 3.0 nCPM)
- C14orf180: (cell type enhanced, 42.9 nCPM)
- C19orf18: (cell type enhanced, 65.6 nCPM)
- C1GALT1: (cell type enhanced, 293.8 nCPM)
- C1QTNF3: (cell type enhanced, 12.4 nCPM)
- C1QTNF5: (cell type enriched, 235.2 nCPM)
- C1QTNF9: (cell type enhanced, 1.2 nCPM)
- C1RL: (cell type enhanced, 29.8 nCPM)
- C2: (cell type enhanced, 9.6 nCPM)
- C6orf118: (cell type enhanced, 130.9 nCPM)
- C6orf47: (cell type enhanced, 2.7 nCPM)
- C7orf25: (group enriched, 4.0 nCPM)
- C7orf57: (cell type enhanced, 41.5 nCPM)
- CA12: (cell type enhanced, 628.6 nCPM)
- CAAP1: (cell type enhanced, 229.2 nCPM)
- CAB39L: (cell type enhanced, 585.3 nCPM)
- CACFD1: (cell type enhanced, 7.2 nCPM)
- CACHD1: (cell type enhanced, 602.9 nCPM)
- CACNA1C: (cell type enhanced, 147.0 nCPM)
- CACNB2: (cell type enhanced, 1612.2 nCPM)
- CACNB4: (cell type enhanced, 436.1 nCPM)
- CALML4: (cell type enhanced, 16.2 nCPM)
- CAPS2: (cell type enhanced, 257.0 nCPM)
- CASP8AP2: (cell type enhanced, 44.0 nCPM)
- CATIP: (group enriched, 29.9 nCPM)
- CATSPERT: (cell type enhanced, 73.3 nCPM)
- CBX5: (cell type enhanced, 510.8 nCPM)
- CC2D1A: (cell type enhanced, 35.2 nCPM)
- CCDC125: (cell type enhanced, 60.8 nCPM)
- CCDC13: (cell type enhanced, 19.6 nCPM)
- CCDC148: (cell type enhanced, 255.4 nCPM)
- CCDC170: (group enriched, 228.3 nCPM)
- CCDC175 (coiled-coil domain containing 175): (cell type enhanced, 88.0 nCPM)
- CCDC191: (cell type enhanced, 173.3 nCPM)
- CCDC30 (coiled-coil domain containing 30): (cell type enhanced, 773.6 nCPM)
- CCDC40: (cell type enhanced, 238.4 nCPM)
- CCDC60: (cell type enhanced, 296.6 nCPM)
- CCDC81: (cell type enhanced, 51.6 nCPM)
- CCDC85A: (cell type enhanced, 102.6 nCPM)
- CCPG1: (cell type enhanced, 113.3 nCPM)
- CD59: (cell type enhanced, 92.4 nCPM)
- CDH12: (cell type enhanced, 968.9 nCPM)
- CDH3: (cell type enhanced, 127.2 nCPM)
- CDHR3: (cell type enhanced, 412.0 nCPM)
- CDIP1: (cell type enhanced, 33.7 nCPM)
- CDK3: (cell type enhanced, 3.6 nCPM)
- CDKL2 (cyclin dependent kinase like 2): (cell type enhanced, 87.1 nCPM)
- CDR2: (cell type enhanced, 281.1 nCPM)
- CDRT4: (cell type enhanced, 133.2 nCPM)
- CEMIP: (cell type enhanced, 220.5 nCPM)
- CENATAC: (cell type enhanced, 203.0 nCPM)
- CEND1: (cell type enhanced, 18.3 nCPM)
- CENPS: (cell type enhanced, 9.9 nCPM)
- CEP126: (cell type enhanced, 397.0 nCPM)
- CEP43: (cell type enhanced, 102.6 nCPM)
- CEP63: (cell type enhanced, 48.9 nCPM)
- CERKL: (cell type enhanced, 67.0 nCPM)
- CFAP107: (cell type enhanced, 127.7 nCPM)
- CFAP161 (cilia and flagella associated protein 161): (cell type enhanced, 523.3 nCPM)
- CFAP206: (group enriched, 29.3 nCPM)
- CFAP221: (cell type enhanced, 165.9 nCPM)
- CFAP251: (group enriched, 151.3 nCPM)
- CFAP299: (cell type enhanced, 388.6 nCPM)
- CFAP43: (group enriched, 932.0 nCPM)
- CFAP44: (group enriched, 609.4 nCPM)
- CFAP46: (cell type enhanced, 181.4 nCPM)
- CFAP47 (cilia and flagella associated protein 47): (cell type enhanced, 336.3 nCPM)
- CFAP52 (cilia and flagella associated protein 52): (cell type enhanced, 118.5 nCPM)
- CFAP54: (cell type enhanced, 1724.1 nCPM)
- CFAP57: (cell type enhanced, 47.6 nCPM)
- CFAP61: (cell type enhanced, 315.0 nCPM)
- CFAP69: (cell type enhanced, 287.0 nCPM)
- CFAP70: (cell type enhanced, 484.7 nCPM)
- CFAP74: (cell type enhanced, 72.6 nCPM)
- CFAP77: (cell type enhanced, 124.1 nCPM)
- CFAP95: (cell type enhanced, 98.3 nCPM)
- CFAP96: (group enriched, 309.7 nCPM)
- CFAP97D2 (CFAP97 domain containing 2): (cell type enhanced, 33.9 nCPM)
- CFAP99: (cell type enhanced, 24.3 nCPM)
- CHD1L: (cell type enhanced, 41.1 nCPM)
- CHD4: (cell type enhanced, 64.4 nCPM)
- CHD9NB: (cell type enhanced, 102.7 nCPM)
- CHKB: (cell type enhanced, 20.6 nCPM)
- CHMP4A: (group enriched, 5.6 nCPM)
- CHN2: (cell type enhanced, 680.0 nCPM)
- CHRNA7 (cholinergic receptor nicotinic alpha 7 subunit): (cell type enhanced, 67.4 nCPM)
- CHRNB1: (cell type enhanced, 2.7 nCPM)
- CHST11 (carbohydrate sulfotransferase 11): (cell type enhanced, 1057.9 nCPM)
- CHST15: (cell type enhanced, 185.1 nCPM)
- CHTF8: (cell type enhanced, 40.3 nCPM)
- CIMIP5: (cell type enhanced, 31.7 nCPM)
- CKMT2 (creatine kinase, mitochondrial 2): (cell type enhanced, 112.0 nCPM)
- CLDN16: (cell type enhanced, 83.1 nCPM)
- CLEC16A: (cell type enhanced, 432.4 nCPM)
- CLEC3B: (cell type enhanced, 10.1 nCPM)
- CLHC1: (cell type enhanced, 190.1 nCPM)
- CLIC6: (group enriched, 2259.0 nCPM)
- CLK2: (cell type enhanced, 22.4 nCPM)
- CLN3: (cell type enhanced, 13.5 nCPM)
- CLN8: (cell type enhanced, 1.1 nCPM)
- CLTRN: (cell type enhanced, 17.6 nCPM)
- CLYBL: (cell type enhanced, 518.4 nCPM)
- CMKLR2: (cell type enriched, 236.6 nCPM)
- CMTR2: (cell type enhanced, 34.7 nCPM)
- CNGA3: (cell type enhanced, 16.2 nCPM)
- CNNM2: (cell type enhanced, 1054.7 nCPM)
- CNTNAP3B: (cell type enhanced, 84.5 nCPM)
- COG5: (cell type enhanced, 325.7 nCPM)
- COL21A1: (cell type enhanced, 295.3 nCPM)
- COL26A1: (cell type enhanced, 35.9 nCPM)
- COL4A3: (cell type enhanced, 434.5 nCPM)
- COL5A3: (cell type enhanced, 163.9 nCPM)
- COL8A2: (cell type enhanced, 20.8 nCPM)
- COL9A1: (group enriched, 502.2 nCPM)
- COLEC12: (cell type enhanced, 208.1 nCPM)
- COLQ: (cell type enhanced, 165.8 nCPM)
- COQ8A (coenzyme Q8A): (cell type enhanced, 60.1 nCPM)
- CORO2B: (cell type enhanced, 125.2 nCPM)
- CORO7: (cell type enhanced, 7.6 nCPM)
- CP: (cell type enhanced, 346.6 nCPM)
- CPEB1: (cell type enhanced, 102.3 nCPM)
- CPEB3: (cell type enhanced, 660.5 nCPM)
- CPEB4: (cell type enhanced, 890.8 nCPM)
- CPT1C (carnitine palmitoyltransferase 1C): (cell type enhanced, 55.8 nCPM)
- CPXM2: (cell type enhanced, 337.1 nCPM)
- CREB3L2: (cell type enhanced, 341.8 nCPM)
- CRELD1: (cell type enhanced, 34.1 nCPM)
- CRHR2: (cell type enhanced, 71.8 nCPM)
- CRK: (cell type enhanced, 105.3 nCPM)
- CRLS1: (cell type enhanced, 77.4 nCPM)
- CROCC2: (cell type enhanced, 74.7 nCPM)
- CRPPA (CDP-L-ribitol pyrophosphorylase A): (cell type enriched, 1329.7 nCPM)
- CRYBG1: (cell type enhanced, 806.2 nCPM)
- CRYGS: (cell type enhanced, 12.0 nCPM)
- CSNK1G1: (cell type enhanced, 104.0 nCPM)
- CSPG5: (cell type enhanced, 49.0 nCPM)
- CSPP1: (cell type enhanced, 518.7 nCPM)
- CSRNP3: (cell type enhanced, 861.8 nCPM)
- CSTPP1: (cell type enhanced, 592.2 nCPM)
- CTIF: (cell type enhanced, 108.3 nCPM)
- CTNND2: (cell type enhanced, 945.3 nCPM)
- CTTNBP2: (cell type enhanced, 265.4 nCPM)
- CUEDC1: (cell type enhanced, 205.4 nCPM)
- CUX2: (group enriched, 1328.7 nCPM)
- CYB5D1: (cell type enhanced, 13.7 nCPM)
- CYP11A1: (cell type enhanced, 25.2 nCPM)
- CYP27A1: (cell type enhanced, 185.3 nCPM)
- CYP46A1: (cell type enhanced, 61.6 nCPM)
- CYP7B1: (cell type enhanced, 285.9 nCPM)
- CYS1: (cell type enhanced, 70.4 nCPM)
- DAW1 (dynein assembly factor with WD repeats 1): (group enriched, 145.8 nCPM)
- DCAF11: (cell type enhanced, 12.0 nCPM)
- DCAF7: (cell type enhanced, 79.7 nCPM)
- DCDC1: (cell type enhanced, 751.7 nCPM)
- DCDC2: (cell type enhanced, 391.8 nCPM)
- DCDC2C: (cell type enhanced, 48.6 nCPM)
- DCP1B: (cell type enhanced, 102.0 nCPM)
- DCUN1D2: (cell type enhanced, 155.2 nCPM)
- DDR2 (discoidin domain receptor tyrosine kinase 2): (cell type enhanced, 586.4 nCPM)
- DDX39B: (group enriched, 86.9 nCPM)
- DDX47: (cell type enhanced, 11.7 nCPM)
- DENND11: (cell type enhanced, 44.2 nCPM)
- DENND2A: (cell type enhanced, 567.7 nCPM)
- DEPDC5: (group enriched, 82.4 nCPM)
- DET1: (cell type enhanced, 16.6 nCPM)
- DGAT1: (cell type enhanced, 14.0 nCPM)
- DGKI: (cell type enhanced, 1778.5 nCPM)
- DGLUCY: (cell type enhanced, 396.6 nCPM)
- DHRS11: (cell type enhanced, 12.1 nCPM)
- DIABLO: (cell type enhanced, 16.2 nCPM)
- DIAPH2: (cell type enhanced, 1354.9 nCPM)
- DISP1: (cell type enhanced, 698.1 nCPM)
- DIXDC1: (cell type enhanced, 223.2 nCPM)
- DLEC1: (group enriched, 96.8 nCPM)
- DLG4 (discs large MAGUK scaffold protein 4): (cell type enhanced, 48.6 nCPM)
- DLG5: (cell type enhanced, 129.9 nCPM)
- DLL1: (cell type enhanced, 13.7 nCPM)
- DMRT3 (doublesex and mab-3 related transcription factor 3): (cell type enhanced, 20.2 nCPM)
- DMRTC1B: (cell type enhanced, 2.0 nCPM)
- DNAAF1: (cell type enhanced, 156.3 nCPM)
- DNAAF11: (cell type enhanced, 315.3 nCPM)
- DNAAF19: (cell type enhanced, 3.1 nCPM)
- DNAAF4: (cell type enhanced, 125.8 nCPM)
- DNAH11: (group enriched, 1446.0 nCPM)
- DNAH12: (cell type enhanced, 457.4 nCPM)
- DNAH6: (cell type enhanced, 1073.6 nCPM)
- DNAH7: (cell type enhanced, 1118.9 nCPM)
- DNAH9: (cell type enhanced, 346.2 nCPM)
- DNAI1 (dynein axonemal intermediate chain 1): (cell type enhanced, 296.0 nCPM)
- DNAI3: (cell type enhanced, 149.2 nCPM)
- DNAI4: (cell type enhanced, 541.2 nCPM)
- DNAI7: (cell type enhanced, 355.5 nCPM)
- DNAJB13: (cell type enhanced, 52.8 nCPM)
- DNAJC25: (cell type enhanced, 36.3 nCPM)
- DNAJC28: (cell type enhanced, 5.1 nCPM)
- DNER: (cell type enhanced, 571.9 nCPM)
- DNM3 (dynamin 3): (cell type enhanced, 687.5 nCPM)
- DOCK3: (cell type enhanced, 664.3 nCPM)
- DOCK8: (cell type enhanced, 1461.7 nCPM)
- DOK5: (cell type enhanced, 123.0 nCPM)
- DOK7: (cell type enhanced, 30.8 nCPM)
- DPP6: (cell type enhanced, 3135.4 nCPM)
- DRC1: (cell type enhanced, 204.2 nCPM)
- DRC11: (cell type enhanced, 190.1 nCPM)
- DRC8: (cell type enhanced, 564.8 nCPM)
- DRD4: (cell type enhanced, 9.8 nCPM)
- DUS4L: (cell type enhanced, 5.7 nCPM)
- DUSP14: (cell type enhanced, 16.1 nCPM)
- DUSP16 (dual specificity phosphatase 16): (cell type enhanced, 122.3 nCPM)
- DYNC1I1: (cell type enhanced, 862.8 nCPM)
- DYNLT5: (cell type enhanced, 195.4 nCPM)
- DYRK1B: (cell type enhanced, 17.1 nCPM)
- EDA2R: (cell type enhanced, 13.9 nCPM)
- EDC4: (cell type enhanced, 8.4 nCPM)
- EEF1AKMT4: (cell type enhanced, 2.3 nCPM)
- EEF1G: (cell type enhanced, 34.3 nCPM)
- EEF2K: (cell type enhanced, 56.6 nCPM)
- EEFSEC: (cell type enhanced, 89.6 nCPM)
- EFCAB12: (cell type enhanced, 51.9 nCPM)
- EFCAB6: (cell type enhanced, 305.6 nCPM)
- EFCAB7: (cell type enhanced, 92.2 nCPM)
- EFEMP1: (cell type enhanced, 496.3 nCPM)
- EFHC1: (cell type enhanced, 352.3 nCPM)
- EFHC2: (cell type enhanced, 392.9 nCPM)
- EFNA4: (cell type enhanced, 1.3 nCPM)
- EGFL8: (cell type enhanced, 10.4 nCPM)
- EGLN1: (cell type enhanced, 88.8 nCPM)
- EIF4A1: (cell type enhanced, 25.6 nCPM)
- EIF4G3: (cell type enhanced, 2146.1 nCPM)
- ELL3: (cell type enhanced, 6.9 nCPM)
- ELOVL7: (cell type enhanced, 346.5 nCPM)
- EML1: (cell type enhanced, 126.1 nCPM)
- ENO4: (cell type enhanced, 80.3 nCPM)
- ENPP2: (group enriched, 2401.3 nCPM)
- ENSG00000251357: (cell type enhanced, 3.3 nCPM)
- ENSG00000259066: (cell type enhanced, 6.5 nCPM)
- ENSG00000261130: (cell type enhanced, 1.4 nCPM)
- ENSG00000268163: (cell type enhanced, 73.4 nCPM)
- ENSG00000268533: (cell type enhanced, 20.2 nCPM)
- ENSG00000269547: (cell type enhanced, 2.2 nCPM)
- ENSG00000276302: (cell type enhanced, 3.9 nCPM)
- ENSG00000285585: (cell type enhanced, 16.7 nCPM)
- ENSG00000285920: (group enriched, 7.9 nCPM)
- ENSG00000285953: (cell type enhanced, 19.2 nCPM)
- ENTREP2: (cell type enhanced, 312.3 nCPM)
- ENTREP3 (endosomal transmembrane epsin interactor 3): (cell type enhanced, 5.2 nCPM)
- EPB41L4A: (cell type enhanced, 532.1 nCPM)
- EPCIP: (group enriched, 118.9 nCPM)
- EPHA1: (cell type enhanced, 3.3 nCPM)
- EPHA4: (cell type enhanced, 872.0 nCPM)
- EPHA8: (cell type enhanced, 11.7 nCPM)
- ERCC5: (group enriched, 35.6 nCPM)
- ERCC6: (cell type enhanced, 159.9 nCPM)
- EVI5: (cell type enhanced, 693.7 nCPM)
- EXOSC3: (cell type enhanced, 27.9 nCPM)
- EXTL2: (cell type enhanced, 122.7 nCPM)
- EYA1: (cell type enhanced, 651.8 nCPM)
- EYA4: (cell type enhanced, 475.1 nCPM)
- F5: (cell type enhanced, 441.9 nCPM)
- FAM110B: (cell type enhanced, 316.3 nCPM)
- FAM117A: (cell type enhanced, 193.6 nCPM)
- FAM124A: (cell type enhanced, 170.9 nCPM)
- FAM149A: (cell type enhanced, 150.2 nCPM)
- FAM167A: (cell type enhanced, 17.7 nCPM)
- FAM227A: (cell type enhanced, 207.7 nCPM)
- FAM47E: (cell type enhanced, 43.4 nCPM)
- FAM81B: (cell type enhanced, 175.1 nCPM)
- FAM86B1 (family with sequence similarity 86 member B1 (gene/pseudogene)): (cell type enhanced, 2.6 nCPM)
- FAN1: (cell type enhanced, 52.8 nCPM)
- FANK1: (cell type enhanced, 370.0 nCPM)
- FARS2: (cell type enhanced, 890.7 nCPM)
- FASTKD1: (cell type enhanced, 213.1 nCPM)
- FAT1: (cell type enhanced, 475.6 nCPM)
- FAXDC2: (cell type enhanced, 169.5 nCPM)
- FBLN1: (cell type enhanced, 687.6 nCPM)
- FBP2: (cell type enhanced, 192.1 nCPM)
- FBXL2: (cell type enhanced, 312.3 nCPM)
- FBXL7: (cell type enhanced, 1467.9 nCPM)
- FBXO17: (cell type enhanced, 31.6 nCPM)
- FBXW8: (cell type enhanced, 236.0 nCPM)
- FER1L5: (cell type enhanced, 28.1 nCPM)
- FGF16: (cell type enhanced, 1.6 nCPM)
- FGF17: (cell type enhanced, 3.7 nCPM)
- FGF2 (fibroblast growth factor 2): (cell type enhanced, 183.7 nCPM)
- FGFR2: (cell type enhanced, 1986.7 nCPM)
- FHAD1: (cell type enhanced, 158.6 nCPM)
- FHIP1A: (cell type enhanced, 988.9 nCPM)
- FKBP2 (FKBP prolyl isomerase 2): (cell type enhanced, 34.4 nCPM)
- FLACC1: (cell type enhanced, 88.8 nCPM)
- FLRT2: (cell type enhanced, 888.2 nCPM)
- FLVCR2: (cell type enhanced, 139.8 nCPM)
- FMNL2: (cell type enhanced, 1055.3 nCPM)
- FNBP4: (cell type enhanced, 145.0 nCPM)
- FNDC5: (cell type enhanced, 39.4 nCPM)
- FNIP1: (group enriched, 296.6 nCPM)
- FNTB: (cell type enhanced, 48.7 nCPM)
- FOCAD: (cell type enhanced, 1039.9 nCPM)
- FOXO6: (cell type enhanced, 3.7 nCPM)
- FPGT: (cell type enhanced, 37.5 nCPM)
- FRK: (cell type enhanced, 498.1 nCPM)
- FRMD3: (cell type enhanced, 367.7 nCPM)
- FRMPD2: (cell type enhanced, 123.3 nCPM)
- FRMPD3: (cell type enhanced, 48.5 nCPM)
- FRMPD4: (cell type enhanced, 306.4 nCPM)
- FSTL1: (cell type enhanced, 250.6 nCPM)
- FTCDNL1: (cell type enhanced, 90.1 nCPM)
- FYB2: (cell type enhanced, 943.3 nCPM)
- FZD2: (cell type enhanced, 12.8 nCPM)
- FZD3: (cell type enhanced, 235.8 nCPM)
- FZD8: (cell type enhanced, 19.7 nCPM)
- GABBR1: (cell type enhanced, 41.5 nCPM)
- GABRA3: (cell type enhanced, 223.9 nCPM)
- GALNT10: (cell type enhanced, 380.9 nCPM)
- GALNT11: (cell type enhanced, 1027.2 nCPM)
- GALNT17: (cell type enhanced, 1724.1 nCPM)
- GALNT18: (cell type enhanced, 273.6 nCPM)
- GALNT5: (cell type enhanced, 91.7 nCPM)
- GARRE1: (cell type enhanced, 185.5 nCPM)
- GAS7: (cell type enhanced, 331.6 nCPM)
- GATAD2B: (cell type enhanced, 288.0 nCPM)
- GBGT1: (cell type enhanced, 7.6 nCPM)
- GCNT2 (glucosaminyl (N-acetyl) transferase 2 (I blood group)): (group enriched, 398.4 nCPM)
- GEN1 (GEN1 structure-specific endonuclease): (cell type enhanced, 268.8 nCPM)
- GET1: (cell type enhanced, 64.4 nCPM)
- GET4: (group enriched, 11.2 nCPM)
- GLIS2: (cell type enhanced, 9.9 nCPM)
- GLIS3: (cell type enhanced, 1624.0 nCPM)
- GLRB: (cell type enhanced, 48.0 nCPM)
- GMNC: (cell type enhanced, 57.4 nCPM)
- GNA14: (cell type enhanced, 319.0 nCPM)
- GNG10: (cell type enhanced, 12.7 nCPM)
- GOLGA7B: (cell type enhanced, 21.5 nCPM)
- GOLGA8N: (cell type enhanced, 6.5 nCPM)
- GON7: (cell type enhanced, 9.1 nCPM)
- GOSR2: (cell type enhanced, 52.5 nCPM)
- GP1BB: (cell type enhanced, 20.9 nCPM)
- GPATCH2: (cell type enhanced, 319.2 nCPM)
- GPM6A: (cell type enhanced, 2309.3 nCPM)
- GPR135: (cell type enhanced, 54.5 nCPM)
- GPR155: (cell type enhanced, 876.0 nCPM)
- GPR157: (cell type enhanced, 82.2 nCPM)
- GPR63: (cell type enhanced, 113.4 nCPM)
- GPRASP3: (cell type enhanced, 28.8 nCPM)
- GPS2: (cell type enhanced, 17.3 nCPM)
- GRAMD1B: (cell type enhanced, 912.9 nCPM)
- GRIK5: (cell type enhanced, 49.4 nCPM)
- GRM8: (cell type enriched, 5167.3 nCPM)
- GTF2H1: (cell type enhanced, 90.0 nCPM)
- GTF2H4: (cell type enhanced, 2.7 nCPM)
- GTF2IRD2: (cell type enhanced, 39.5 nCPM)
- GULP1: (cell type enhanced, 1426.0 nCPM)
- H2AC25: (cell type enhanced, 4.1 nCPM)
- HAGHL (hydroxyacylglutathione hydrolase like): (cell type enhanced, 53.2 nCPM)
- HCN3: (cell type enhanced, 2.9 nCPM)
- HDAC8: (cell type enhanced, 387.9 nCPM)
- HDAC9: (cell type enhanced, 4756.6 nCPM)
- HECTD4: (cell type enhanced, 531.8 nCPM)
- HERC2: (cell type enhanced, 154.5 nCPM)
- HERC3: (cell type enhanced, 115.2 nCPM)
- HEXA: (cell type enhanced, 79.2 nCPM)
- HHAT: (cell type enhanced, 146.4 nCPM)
- HOGA1: (cell type enhanced, 72.1 nCPM)
- HOMER2: (cell type enhanced, 284.0 nCPM)
- HPS1: (cell type enhanced, 23.2 nCPM)
- HPS5 (HPS5 biogenesis of lysosomal organelles complex 2 subunit 2): (cell type enhanced, 49.8 nCPM)
- HRK (harakiri, BCL2 interacting protein): (cell type enhanced, 41.0 nCPM)
- HS2ST1: (cell type enhanced, 279.1 nCPM)
- HS3ST3A1 (heparan sulfate-glucosamine 3-sulfotransferase 3A1): (cell type enhanced, 261.8 nCPM)
- HS6ST3 (heparan sulfate 6-O-sulfotransferase 3): (cell type enhanced, 579.8 nCPM)
- HSD17B12: (cell type enhanced, 291.1 nCPM)
- HSD17B14: (cell type enhanced, 167.0 nCPM)
- HSF1 (heat shock transcription factor 1): (cell type enhanced, 30.2 nCPM)
- HSPA12A: (cell type enhanced, 370.1 nCPM)
- HTD2: (group enriched, 11.7 nCPM)
- HTR2A: (cell type enhanced, 69.5 nCPM)
- HTR2C: (cell type enriched, 18809.0 nCPM)
- HVCN1 (hydrogen voltage gated channel 1): (cell type enhanced, 294.4 nCPM)
- HYCC1: (cell type enhanced, 252.8 nCPM)
- HYDIN: (group enriched, 620.2 nCPM)
- HYPK: (group enriched, 15.6 nCPM)
- IBTK: (cell type enhanced, 142.4 nCPM)
- IDS: (cell type enhanced, 68.0 nCPM)
- IFRD1 (interferon related developmental regulator 1): (cell type enhanced, 100.0 nCPM)
- IFT56: (cell type enhanced, 106.4 nCPM)
- IFT80: (cell type enhanced, 184.2 nCPM)
- IFTAP: (cell type enhanced, 255.0 nCPM)
- IGSF9B: (cell type enhanced, 149.6 nCPM)
- IHO1: (cell type enhanced, 73.7 nCPM)
- IL16: (cell type enhanced, 242.1 nCPM)
- IL17RC: (cell type enhanced, 11.2 nCPM)
- IL17RD: (cell type enhanced, 107.7 nCPM)
- IL5RA: (cell type enhanced, 22.4 nCPM)
- ILDR2: (cell type enhanced, 61.9 nCPM)
- INMT: (cell type enhanced, 6.9 nCPM)
- INO80D: (cell type enhanced, 116.9 nCPM)
- INTS3: (cell type enhanced, 43.4 nCPM)
- INTU: (cell type enhanced, 179.1 nCPM)
- IPO4: (cell type enhanced, 1.8 nCPM)
- IQANK1: (cell type enhanced, 17.5 nCPM)
- IQCH: (cell type enhanced, 169.0 nCPM)
- IQUB: (cell type enhanced, 92.4 nCPM)
- ISY1 (ISY1 spliceosome associated protein): (cell type enhanced, 17.0 nCPM)
- ITCH: (cell type enhanced, 286.1 nCPM)
- ITPK1: (cell type enhanced, 81.9 nCPM)
- ITPKB: (cell type enhanced, 888.6 nCPM)
- ITPR1: (cell type enhanced, 718.2 nCPM)
- JAKMIP3: (cell type enhanced, 27.1 nCPM)
- JAM3: (cell type enhanced, 255.8 nCPM)
- JHY: (cell type enhanced, 215.1 nCPM)
- JMJD7: (cell type enhanced, 4.5 nCPM)
- JPH1: (cell type enhanced, 315.7 nCPM)
- KANK1: (cell type enhanced, 1717.9 nCPM)
- KANSL1: (cell type enhanced, 976.6 nCPM)
- KAT6B (lysine acetyltransferase 6B): (cell type enhanced, 237.3 nCPM)
- KATNAL2: (cell type enhanced, 298.5 nCPM)
- KATNIP: (cell type enhanced, 260.1 nCPM)
- KAZN: (cell type enhanced, 2833.8 nCPM)
- KBTBD12: (cell type enhanced, 102.6 nCPM)
- KBTBD4: (cell type enhanced, 4.6 nCPM)
- KCNA5: (cell type enhanced, 11.6 nCPM)
- KCNE1 (potassium voltage-gated channel subfamily E regulatory subunit 1): (cell type enhanced, 192.9 nCPM)
- KCNF1: (cell type enhanced, 17.0 nCPM)
- KCNH5: (cell type enhanced, 357.0 nCPM)
- KCNJ13: (cell type enhanced, 154.5 nCPM)
- KCNJ3: (cell type enhanced, 560.5 nCPM)
- KCNK13: (cell type enhanced, 265.0 nCPM)
- KCNQ4: (cell type enhanced, 31.0 nCPM)
- KCTD11: (cell type enhanced, 2.3 nCPM)
- KCTD2: (cell type enhanced, 175.3 nCPM)
- KCTD7: (cell type enhanced, 18.5 nCPM)
- KCTD8: (cell type enhanced, 644.6 nCPM)
- KDM4A: (cell type enhanced, 39.2 nCPM)
- KIAA1328: (cell type enhanced, 630.0 nCPM)
- KIF24: (cell type enhanced, 38.4 nCPM)
- KIF27 (kinesin family member 27): (cell type enhanced, 265.0 nCPM)
- KL: (cell type enhanced, 276.1 nCPM)
- KLHDC7A: (cell type enhanced, 10.5 nCPM)
- KLHL22: (cell type enhanced, 106.6 nCPM)
- KLKB1: (cell type enhanced, 114.7 nCPM)
- KRABD2: (cell type enhanced, 35.4 nCPM)
- KYAT1: (cell type enhanced, 77.7 nCPM)
- L3MBTL1: (cell type enhanced, 22.8 nCPM)
- L3MBTL3: (cell type enhanced, 101.9 nCPM)
- LAMB1: (cell type enhanced, 295.1 nCPM)
- LARGE1 (LARGE xylosyl- and glucuronyltransferase 1): (cell type enhanced, 906.8 nCPM)
- LAT: (cell type enhanced, 4.7 nCPM)
- LCA5: (cell type enhanced, 251.6 nCPM)
- LDLRAD4: (cell type enhanced, 2112.5 nCPM)
- LEF1: (cell type enhanced, 264.9 nCPM)
- LENG8 (leukocyte receptor cluster member 8): (cell type enhanced, 191.6 nCPM)
- LENG9: (cell type enhanced, 6.2 nCPM)
- LEPR: (cell type enhanced, 174.1 nCPM)
- LGI1: (cell type enhanced, 465.5 nCPM)
- LHFPL6: (cell type enhanced, 627.3 nCPM)
- LMX1A: (group enriched, 570.4 nCPM)
- LOC112694756: (cell type enhanced, 6.3 nCPM)
- LONRF1: (cell type enhanced, 51.2 nCPM)
- LOXL1: (cell type enhanced, 164.7 nCPM)
- LPGAT1: (cell type enhanced, 529.6 nCPM)
- LRCH4: (cell type enhanced, 14.3 nCPM)
- LRGUK: (cell type enhanced, 162.0 nCPM)
- LRP11 (LDL receptor related protein 11): (cell type enhanced, 23.1 nCPM)
- LRP6: (cell type enhanced, 238.3 nCPM)
- LRRC43 (leucine rich repeat containing 43): (cell type enhanced, 25.7 nCPM)
- LRRC74B: (cell type enhanced, 104.1 nCPM)
- LRRC9: (cell type enhanced, 384.7 nCPM)
- LRRIQ1: (cell type enhanced, 611.0 nCPM)
- LRRN2: (cell type enhanced, 176.9 nCPM)
- LSAMP: (cell type enhanced, 2700.1 nCPM)
- LSM14A: (cell type enhanced, 256.4 nCPM)
- LSMEM1: (cell type enhanced, 9.9 nCPM)
- LUC7L2: (cell type enhanced, 228.2 nCPM)
- LY6G5B: (group enriched, 10.0 nCPM)
- LYNX1: (cell type enhanced, 15.5 nCPM)
- LYPLAL1: (cell type enhanced, 476.4 nCPM)
- MAB21L2 (mab-21 like 2): (cell type enhanced, 4.2 nCPM)
- MAD1L1: (cell type enhanced, 62.5 nCPM)
- MAGI1: (cell type enhanced, 2121.6 nCPM)
- MAML1: (cell type enhanced, 39.4 nCPM)
- MAN1C1: (cell type enhanced, 284.9 nCPM)
- MANSC1: (cell type enhanced, 12.7 nCPM)
- MAP3K15: (cell type enhanced, 316.3 nCPM)
- MAP3K19: (cell type enhanced, 89.5 nCPM)
- MAPK10: (cell type enhanced, 2097.0 nCPM)
- MAPK15: (group enriched, 105.6 nCPM)
- MAPK4: (cell type enhanced, 533.1 nCPM)
- MARF1: (cell type enhanced, 42.4 nCPM)
- MARK1: (cell type enhanced, 551.4 nCPM)
- MARVELD2: (cell type enhanced, 26.6 nCPM)
- MBOAT2: (cell type enhanced, 441.6 nCPM)
- MCF2L: (cell type enhanced, 222.9 nCPM)
- MCM8: (cell type enhanced, 12.6 nCPM)
- MDFIC: (cell type enhanced, 459.7 nCPM)
- MDH1B (malate dehydrogenase 1B): (cell type enhanced, 42.9 nCPM)
- ME2: (cell type enhanced, 392.8 nCPM)
- MED12L: (cell type enhanced, 1516.9 nCPM)
- MED17: (cell type enhanced, 38.9 nCPM)
- MED18: (cell type enhanced, 1.8 nCPM)
- MED20 (mediator complex subunit 20): (cell type enhanced, 5.7 nCPM)
- MED22: (cell type enhanced, 5.7 nCPM)
- MEF2B: (cell type enhanced, 36.4 nCPM)
- MEMO1: (group enriched, 141.6 nCPM)
- MERTK: (cell type enhanced, 188.0 nCPM)
- METRNL (meteorin like, glial cell differentiation regulator): (cell type enhanced, 16.1 nCPM)
- METTL24: (cell type enhanced, 189.1 nCPM)
- METTL9: (cell type enhanced, 70.9 nCPM)
- MGAM2: (cell type enhanced, 4.3 nCPM)
- MICAL2: (cell type enhanced, 659.1 nCPM)
- MICAL3: (cell type enhanced, 439.4 nCPM)
- MIEF2: (cell type enhanced, 4.9 nCPM)
- MINDY4: (cell type enhanced, 3.8 nCPM)
- MIPEP: (cell type enhanced, 223.7 nCPM)
- MISO1: (cell type enhanced, 17.2 nCPM)
- MITF: (cell type enhanced, 450.0 nCPM)
